Disease: hypertrophic osteoarthropathy, primary, autosomal dominant
Species: Homo sapiens
Database: GenCC gene-disease validity submissions
Identifier: MONDO:0008172

Genes (1):
- SLCO2A1 (solute carrier organic anion transporter family member 2A1): definitive (autosomal dominant, Ambry Genetics); strong (autosomal dominant, PanelApp Australia) PMID:22331663 PMID:23509104
